# BL596 (APTX)

Organism: Homo sapiens
Source: Harmonizome dataset NURSA Protein Complexes
Set type: protein complex
Association: protein-protein complex associations by identification of protein in complex recovered using IP-MS
Measurement: protein complex by immuno-precipitation followed by mass spectrometry

Genes (129):
- TARDBP (TAR DNA binding protein)
- HSPA1A (heat shock protein family A (Hsp70) member 1A)
- EEF1G (eukaryotic translation elongation factor 1 gamma)
- NMNAT1 (nicotinamide nucleotide adenylyltransferase 1)
- RACGAP1 (Rac GTPase activating protein 1)
- TUBB (tubulin beta class I)
- BLM (BLM RecQ like helicase)
- RUVBL1 (RuvB like AAA ATPase 1)
- AGAP3 (ArfGAP with GTPase domain, ankyrin repeat and PH domain 3)
- PKM (pyruvate kinase M1/2)
- LMNA (lamin A/C)
- ALDOA (aldolase, fructose-bisphosphate A)
- PABPC4 (poly(A) binding protein cytoplasmic 4)
- EIF4A3 (eukaryotic translation initiation factor 4A3)
- HSP90AB1 (heat shock protein 90 alpha family class B member 1)
- CCAR2 (cell cycle and apoptosis regulator 2)
- KIFC1 (kinesin family member C1)
- SYMPK (symplekin scaffold protein)
- MAP6 (microtubule associated protein 6)
- MATR3 (matrin 3)
- OXSR1 (oxidative stress responsive kinase 1)
- TUBB4B (tubulin beta 4B class IVb)
- TUBA4A (tubulin alpha 4a)
- IMPDH2 (inosine monophosphate dehydrogenase 2)
- NUMA1 (nuclear mitotic apparatus protein 1)
- HSPB1 (heat shock protein family B (small) member 1)
- HLTF (helicase like transcription factor)
- ANXA2 (annexin A2)
- XRCC1 (X-ray repair cross complementing 1)
- PRKDC (protein kinase, DNA-activated, catalytic subunit)
- CKAP5 (cytoskeleton associated protein 5)
- CLTC (clathrin heavy chain)
- SUPT16H (SPT16 homolog, facilitates chromatin remodeling subunit)
- MSH6 (mutS homolog 6)
- EEF1A1 (eukaryotic translation elongation factor 1 alpha 1)
- CCT3 (chaperonin containing TCP1 subunit 3)
- TFG (trafficking from ER to golgi regulator)
- VIM (vimentin)
- MSH2 (mutS homolog 2)
- JUP (junction plakoglobin)
- HCFC1 (host cell factor C1)
- TOP2A (DNA topoisomerase II alpha)
- CEP170 (centrosomal protein 170)
- MAGED2 (MAGE family member D2)
- XRCC4 (X-ray repair cross complementing 4)
- RFC4 (replication factor C subunit 4)
- PTBP1 (polypyrimidine tract binding protein 1)
- KIF2C (kinesin family member 2C)
- DSP (desmoplakin)
- CDK2 (cyclin dependent kinase 2)
- CPS1 (carbamoyl-phosphate synthase 1)
- DDX46 (DEAD-box helicase 46)
- ACTC1 (actin alpha cardiac muscle 1)
- NADSYN1 (NAD synthetase 1)
- APTX (aprataxin)
- PCBP1 (poly(rC) binding protein 1)
- LIG3 (DNA ligase 3)
- TUBB6 (tubulin beta 6 class V)
- ZNF302 (zinc finger protein 302)
- PARP1 (poly(ADP-ribose) polymerase 1)
- RUVBL2 (RuvB like AAA ATPase 2)
- PHB2 (prohibitin 2)
- EVI5 (ecotropic viral integration site 5)
- USP9X (ubiquitin specific peptidase 9 X-linked)
- TJAP1 (tight junction associated protein 1)
- XPO5 (exportin 5)
- IQGAP1 (IQ motif containing GTPase activating protein 1)
- HNRNPM (heterogeneous nuclear ribonucleoprotein M)
- CORO1A (coronin 1A)
- CAND1 (cullin associated and neddylation dissociated 1)
- DNM1L (dynamin 1L)
- HSPA5 (heat shock protein family A (Hsp70) member 5)
- HNRNPU (heterogeneous nuclear ribonucleoprotein U)
- CSE1L (chromosome segregation 1 like)
- ZC3H11A (zinc finger CCCH-type containing 11A)
- XRCC6 (X-ray repair cross complementing 6)
- GTF2I (general transcription factor IIi)
- SMC3 (structural maintenance of chromosomes 3)
- LDHA (lactate dehydrogenase A)
- PRPF6 (pre-mRNA processing factor 6)
- GCN1 (GCN1 activator of EIF2AK4)
- DDX39A (DExD-box helicase 39A)
- EHBP1L1 (EH domain binding protein 1 like 1)
- POLR1C (RNA polymerase I and III subunit C)
- KPNA3 (karyopherin subunit alpha 3)
- RANGAP1 (Ran GTPase activating protein 1)
- SNRNP200 (small nuclear ribonucleoprotein U5 subunit 200)
- CAPZA1 (capping actin protein of muscle Z-line subunit alpha 1)
- MOB1A (MOB kinase activator 1A)
- FHL3 (four and a half LIM domains 3)
- DDX3X (DEAD-box helicase 3 X-linked)
- GATAD2B (GATA zinc finger domain containing 2B)
- TOP1 (DNA topoisomerase I)
- HSPA8 (heat shock protein family A (Hsp70) member 8)
- SSRP1 (structure specific recognition protein 1)
- HSP90AA1 (heat shock protein 90 alpha family class A member 1)
- HADHB (hydroxyacyl-CoA dehydrogenase trifunctional multienzyme complex subunit beta)
- ACTG1 (actin gamma 1)
- NOLC1 (nucleolar and coiled-body phosphoprotein 1)
- GAPDH (glyceraldehyde-3-phosphate dehydrogenase)
- KIAA0513 (KIAA0513)
- POLB (DNA polymerase beta)
- MAD1L1 (mitotic arrest deficient 1 like 1)
- DDX21 (DExD-box helicase 21)
- TCOF1 (treacle ribosome biogenesis factor 1)
- ACLY (ATP citrate lyase)
- RAN (RAN, member RAS oncogene family)
- TDP1 (tyrosyl-DNA phosphodiesterase 1)
- NIBAN2 (niban apoptosis regulator 2)
- TRIP13 (thyroid hormone receptor interactor 13)
- CCT8 (chaperonin containing TCP1 subunit 8)
- HSPD1 (heat shock protein family D (Hsp60) member 1)
- TCP1 (t-complex 1)
- LIG4 (DNA ligase 4)
- TRIM28 (tripartite motif containing 28)
- EEF2 (eukaryotic translation elongation factor 2)
- ACTB (actin beta)
- XRCC5 (X-ray repair cross complementing 5)
- CFL1 (cofilin 1)
- PBRM1 (polybromo 1)
- RPA1 (replication protein A1)
- ZC3H11B (zinc finger CCCH-type containing 11B)
- HSP90B1 (heat shock protein 90 beta family member 1)
- CCT2 (chaperonin containing TCP1 subunit 2)
- FIP1L1 (factor interacting with PAPOLA and CPSF1)
- DDX17 (DEAD-box helicase 17)
- KPNA2 (karyopherin subunit alpha 2)
- MKI67 (marker of proliferation Ki-67)
- TUBA1B (tubulin alpha 1b)
